# stores

Organism: Homo sapiens
Source: Harmonizome dataset GeneRIF Biological Term Annotations
Set type: biological term
Association: gene-biological term associations from literature-supported statements describing functions of genes
Measurement: association by literature curation

Genes (74):
- ADORA1 (adenosine A1 receptor)
- AGT (angiotensinogen)
- ALB (albumin)
- APP (amyloid beta precursor protein)
- AQP2 (aquaporin 2)
- ATP2A2 (ATPase sarcoplasmic/endoplasmic reticulum Ca2+ transporting 2)
- ATP2C1 (ATPase secretory pathway Ca2+ transporting 1)
- BEST1 (bestrophin 1)
- BIK (BCL2 interacting killer)
- BTBD9 (BTB domain containing 9)
- CALCA (calcitonin related polypeptide alpha)
- CASR (calcium sensing receptor)
- CAV1 (caveolin 1)
- CD8A (CD8 subunit alpha)
- DHFR (dihydrofolate reductase)
- F2RL1 (F2R like trypsin receptor 1)
- FCGR1A (Fc gamma receptor Ia)
- GDF15 (growth differentiation factor 15)
- HAMP (hepcidin antimicrobial peptide)
- HAX1 (HCLS1 associated protein X-1)
- HFE (homeostatic iron regulator)
- HJV (hemojuvelin BMP co-receptor)
- HYOU1 (hypoxia up-regulated 1)
- IL6 (interleukin 6)
- IL6R (interleukin 6 receptor)
- ITGAM (integrin subunit alpha M)
- ITGB2 (integrin subunit beta 2)
- ITPR1 (inositol 1,4,5-trisphosphate receptor type 1)
- ITPR2 (inositol 1,4,5-trisphosphate receptor type 2)
- ITPR3 (inositol 1,4,5-trisphosphate receptor type 3)
- KLF15 (KLF transcription factor 15)
- LEP (leptin)
- LRRK2 (leucine rich repeat kinase 2)
- MB (myoglobin)
- MGLL (monoglyceride lipase)
- MIF (macrophage migration inhibitory factor)
- NPM1 (nucleophosmin 1)
- ORAI1 (ORAI calcium release-activated calcium modulator 1)
- P2RX7 (purinergic receptor P2X 7)
- P2RY6 (pyrimidinergic receptor P2Y6)
- PHLDA1 (pleckstrin homology like domain family A member 1)
- PIGR (polymeric immunoglobulin receptor)
- PIK3CG (phosphatidylinositol-4,5-bisphosphate 3-kinase catalytic subunit gamma)
- PLA2G6 (phospholipase A2 group VI)
- PLCB3 (phospholipase C beta 3)
- PLCG1 (phospholipase C gamma 1)
- PNPLA2 (patatin like domain 2, triacylglycerol lipase)
- PRKCA (protein kinase C alpha)
- PRKCE (protein kinase C epsilon)
- PSEN1 (presenilin 1)
- PSEN2 (presenilin 2)
- QRFP (pyroglutamylated RFamide peptide)
- RBP4 (retinol binding protein 4)
- RPS9 (ribosomal protein S9)
- RYR1 (ryanodine receptor 1)
- RYR2 (ryanodine receptor 2)
- S100A11 (S100 calcium binding protein A11)
- SFRP2 (secreted frizzled related protein 2)
- SLC39A13 (solute carrier family 39 member 13)
- SLC39A7 (solute carrier family 39 member 7)
- SLC40A1 (solute carrier family 40 member 1)
- SLC8A1 (solute carrier family 8 member A1)
- STIM1 (stromal interaction molecule 1)
- STIM2 (stromal interaction molecule 2)
- TF (transferrin)
- TGM2 (transglutaminase 2)
- TNF (tumor necrosis factor)
- TNFRSF1A (TNF receptor superfamily member 1A)
- TPCN1 (two pore segment channel 1)
- TRPC1 (transient receptor potential cation channel subfamily C member 1)
- TRPC3 (transient receptor potential cation channel subfamily C member 3)
- TRPC4 (transient receptor potential cation channel subfamily C member 4)
- TRPC4AP (transient receptor potential cation channel subfamily C member 4 associated protein)
- TRPM2 (transient receptor potential cation channel subfamily M member 2)
